Dysequilibrium syndrome
Homo sapiens, Enrichr library DisGeNET

Set type: genes associated with a disease
Resource: https://www.disgenet.org

Genes (29):
- ACAD8 (acyl-CoA dehydrogenase family member 8)
- ADH1C (alcohol dehydrogenase 1C (class I), gamma polypeptide)
- AQP4 (aquaporin 4)
- ATP8A2 (ATPase phospholipid transporting 8A2)
- CA8 (carbonic anhydrase 8 (inactive))
- DRD4 (dopamine receptor D4)
- ESR1 (estrogen receptor 1)
- FGF7 (fibroblast growth factor 7)
- IGFBP6 (insulin like growth factor binding protein 6)
- IL1A (interleukin 1 alpha)
- INHBE (inhibin subunit beta E)
- MMP9 (matrix metallopeptidase 9)
- MUC1 (mucin 1, cell surface associated)
- MUC2 (mucin 2, oligomeric mucus/gel-forming)
- MUC5AC (mucin 5AC, oligomeric mucus/gel-forming)
- MUC7 (mucin 7, secreted)
- NRG1 (neuregulin 1)
- PES1 (pescadillo ribosomal biogenesis factor 1)
- PKD2 (polycystin 2, transient receptor potential cation channel)
- PRKCSH (PRKCSH beta subunit of glucosidase II)
- SFTPC (surfactant protein C)
- SLC6A3 (solute carrier family 6 member 3)
- SMAD2 (SMAD family member 2)
- TLR9 (toll like receptor 9)
- TUBB2B (tubulin beta 2B class IIb)
- UGT1A1 (UDP glucuronosyltransferase family 1 member A1)
- UGT1A7 (UDP glucuronosyltransferase family 1 member A7)
- VLDLR (very low density lipoprotein receptor)
- WDR81 (WD repeat domain 81)
